Organism: Homo sapiens
Source: Harmonizome dataset DGIdb Drug Targets 2026
Set type: drug
Association: protein-drug associations by data aggregation and curation
Measurement: association by data aggregation

Genes (15):
CLK3, DYRK2, DYRK1B, DYRK3, CLK1, DYRK1A, MAOA, CLK2, CLK4, APEX1, ALDH1A1, HSD17B10, CYP1A2, NFE2L2, CYP3A4

Gene set: HARMINE
A harmala alkaloid in which the harman skeleton is methoxy-substituted at C-7. (Chemical Entities of Biological Interest Ontology, CHEBI_28121)
Link: https://dgidb.org/results?searchType=drug&searchTerms=HARMINE
